Curated Gene Ontology annotations of one organism
Evidence codes: ISS sequence or structural similarity; TAS traceable author statement

C-C chemokine receptor activity (molecular function, GO:0016493)
- CCR5 (C-C chemokine receptor type 5): enables, ISS

pattern recognition receptor activity (molecular function, GO:0038187)
- TRIM5 (Tripartite motif-containing protein 5): enables, ISS

ubiquitin-protein transferase activity (molecular function, GO:0004842)
- TRIM5: enables, ISS

P-body (cellular component, GO:0000932)
- TRIM5: located in, ISS

cytoplasm (cellular component, GO:0005737)
- TRIM5: located in, ISS

cytoplasmic ribonucleoprotein granule (cellular component, GO:0036464)
- TRIM5: located in, ISS

external side of plasma membrane (cellular component, GO:0009897)
- CCR5: located in, ISS

nucleus (cellular component, GO:0005634)
- TRIM5: located in, ISS

plasma membrane (cellular component, GO:0005886)
- CCR5: located in, ISS

activation of innate immune response (biological process, GO:0002218)
- TRIM5: involved in, ISS

defense response to virus (biological process, GO:0051607)
- TRIM5: involved in, TAS PMID:22291694

positive regulation of MAPK cascade (biological process, GO:0043410)
- TRIM5: involved in, ISS

positive regulation of canonical NF-kappaB signal transduction (biological process, GO:0043123)
- TRIM5: involved in, ISS

protein K63-linked ubiquitination (biological process, GO:0070534)
- TRIM5: involved in, ISS

regulation of lipopolysaccharide-mediated signaling pathway (biological process, GO:0031664)
- TRIM5: involved in, ISS

Organism: Chlorocebus tantalus
